MCM complex
Mus musculus, Gene Ontology annotations

A hexameric protein complex required for the initiation and regulation of DNA replication.

Identifier: GO:0042555
Synonyms: mini-chromosome maintenance complex
Parent terms: is a protein-containing complex
Child terms with annotated genes: MCM8-MCM9 complex (2)
Aspect: cellular component
Evidence codes: IBA biological aspect of ancestor; IDA direct assay; IEA electronic annotation; ISO sequence orthology; ISS sequence or structural similarity

Genes annotated directly (11):
- Mcm6 (minichromosome maintenance complex component 6): part of, IDA PMID:10567526; IDA PMID:12207017; IEA; ISS; 2 more
- Mms22l (MMS22-like, DNA repair protein): colocalizes with, ISS; IEA; ISO
- Mcm5 (minichromosome maintenance complex component 5): part of, IEA; ISS; IBA; ISO
- Mcmbp (minichromosome maintenance complex binding protein): colocalizes with, ISS; IEA; ISO
- Tonsl (tonsoku-like, DNA repair protein): colocalizes with, ISS; ISO
- Mcm7 (minichromosome maintenance complex component 7): part of, IDA PMID:10567526; IDA PMID:12207017; IEA; ISS; 2 more
- Mcm9 (minichromosome maintenance 9 homologous recombination repair factor): part of, IBA
- Mcm8 (minichromosome maintenance 8 homologous recombination repair factor): part of, IBA
- Mcm4 (minichromosome maintenance complex component 4): part of, IDA PMID:10567526; IDA PMID:12207017; IEA; ISS; 2 more
- Mcm3 (minichromosome maintenance complex component 3): part of, IEA; ISS; IBA; ISO
- Mcm2 (minichromosome maintenance complex component 2): part of, IDA PMID:10567526; IEA; ISS; IBA; 1 more
